microRNA set: GO0031848 protection from non homologous end joining at telomere
Species: Homo sapiens
Database: miEAA, miRWalk GO mature

microRNAs (17):
hsa-miR-320b, hsa-miR-27a-3p, hsa-miR-124-3p, hsa-let-7b-5p, hsa-miR-590-3p, hsa-miR-26b-5p, hsa-miR-320a-3p, hsa-miR-16-5p, hsa-miR-92a-3p, hsa-miR-96-5p, hsa-miR-378a-3p, hsa-miR-484, hsa-miR-15b-5p, hsa-miR-331-3p, hsa-miR-100-5p, hsa-miR-766-3p, hsa-miR-24-3p
